# npas4b

Organism: Danio rerio
Source: FishEnrichr library GO Biological Process 2018
Set type: genes annotated to a Gene Ontology biological process

Genes (53):
- tead3b (TEA domain family member 3 b)
- si:dkey-29b11
- zbtb12
- kmt2ca (lysine methyltransferase 2Ca)
- npas4a (neuronal PAS domain protein 4a)
- ccnl1b (cyclin L1b)
- max (myc associated factor X)
- sox8b (SRY-box transcription factor 8b)
- ahr1b (aryl hydrocarbon receptor 1b)
- znf296 (zinc finger protein 296)
- arhgef10la (Rho guanine nucleotide exchange factor 10 like a)
- foxo1a (forkhead box O1 a)
- jak2a (Janus kinase 2a)
- sox8a (SRY-box transcription factor 8a)
- hoxa2b (homeobox A2b)
- kmt2d (lysine methyltransferase 2D)
- kmt2cb (lysine methyltransferase 2Cb)
- kat7b (lysine acetyltransferase 7b)
- ccnl1a (cyclin L1a)
- thrab (thyroid hormone receptor alpha b)
- crtc2 (CREB regulated transcription coactivator 2)
- arhgef10lb (Rho guanine nucleotide exchange factor 10 like b)
- helt (helt bHLH transcription factor)
- vgll2b (vestigial-like family member 2b)
- myf6 (myogenic factor 6)
- ahr1a (aryl hydrocarbon receptor 1a)
- si:dkey-210j14
- nfat5a (nuclear factor of activated T cells 5a)
- ccnt2a (cyclin T2a)
- dr1 (down-regulator of transcription 1)
- kat6a (lysine acetyltransferase 6A)
- neurog1 (neurogenin 1)
- kat5a (lysine acetyltransferase 5a)
- kat7a (lysine acetyltransferase 7a)
- hoxc3a (homeobox C3a)
- crtc1b (CREB regulated transcription coactivator 1b)
- foxo1b (forkhead box O1 b)
- zgc:113102 (zgc:113102)
- kat6b (lysine acetyltransferase 6B)
- sox1b (SRY-box transcription factor 1b)
- crtc3 (CREB regulated transcription coactivator 3)
- nfat5b (nuclear factor of activated T cells 5b)
- hoxb3a (homeobox B3a)
- ccnt2b (cyclin T2b)
- crtc1a (CREB regulated transcription coactivator 1a)
- sox1a (SRY-box transcription factor 1a)
- supt6h (SPT6 homolog, histone chaperone and transcription elongation factor)
- pax6a (paired box 6a)
- si:ch211-166g5
- myf5 (myogenic factor 5)
- kat5b (lysine acetyltransferase 5b)
- pax6b (paired box 6b)
- zgc:113377 (zgc:113377)
